# EMX1 (empty spiracles homeobox 1)

Organism: Homo sapiens
Source: ChEA3 tissue library, retina
Content: genes co-expressed with the factor in samples of this tissue

Co-expressed genes (300):
OOSP1, ANKRD34B, RP13-619I2.2, BUB1P1, OR10G2, SMIM23, OR5B17, TRAV36DV7, RP11-118B18.3, HSPD1P15, RP11-234B24.5, DGKK, OR2AF1P, AC092421.1, MTND2P2, OR8A1, OR2AI1P, DAZ4, TMEM247, NIP7P3, FAM197Y6, RBMY2EP, TSPY4, HBBP1, RP11-170L3.6,
SAGE3P, OR5M11, RP1-152L7.9, AC010154.2, OR7A1P, RP11-408E5.4, OR1L3, BCL9P1, SLC4A1APP2, IGKV2-10, HEPACAM2, GPX5, RP11-335L23.2, AC005477.1, IGLV4-3, OFD1P11Y, FAM177B, OR4D2, OR2W2P, OR11K2P, CTC-447K7.1, BUD31P1, RP11-693N9.1, TRAV23DV6, OR4K17,
AC092013.1, ZNF736P5Y, OR5B2, OR52M2P, RP11-476J6.1, RP11-25D10.1, TPD52L3, OR8G1, CTB-161J7.2, RP11-707M1.9, RP11-44F14.4, RP11-56P9.11, AC062016.2, OPALIN, CTB-88F18.4, OR14J1, TRAV26-2, OR4A40P, IGHVII-31-1, OR5D17P, PRSS59P, RP11-683L23.6, HNRNPA1P74, OR10A4, AC024082.3,
OR7E117P, GS1-54N10.1, RP11-962G15.2, OR51F2, RP11-384D10.1, OR11H1, OR56A1, GAPDHP34, RP11-61D1.2, AC007322.1, SNRPGP7, CYP2AC1P, OR56A3, RP11-793H13.12, ECM1P2, MESTP4, RPS4XP9, OR8D1, TMT1AP1, CH17-60O17.6, PTCD2P1, RP11-185H22.1, RP1-202I21.3, CT45A5, MTHFD2P2,
AC006326.3, RP11-793L10.1, TRAJ56, RP11-72M10.7, CFTRP3, MRPL15P1, OR51F4P, KRT127P, LCE6A, HSD3BP2, OR4R1P, ELL2P2, OR52B4, OR10G5P, RP11-573M3.4, OR8K3, CYP2C44, TXNP2, OR7E109P, RP11-508N22.11, MTND1P24, TP53TG3C, ANHX, OR11H3P, OR5BJ1P,
RP11-323C15.1, OR6C3, IGKV3OR2-5, BPIFB6, GPRC6A, RP11-776A13.2, FDPSP6, GAPDHP50, OR8U8, NARS1P2, OR2W1, OR52X1P, TRAV22, TP53TG3E, RP11-669M2.2, NBPF13P, AC018880.2, GNG5P5, OR5M10, SIRPD, RBMY3AP, CLUHP1, HSPA8P17, OR7G1, ANGPT2,
RPL23AP85, RP11-331F4.1, OR10Z1, IGKV2D-14, AC078974.2, RP11-274E7.1, RP11-790I12.3, KIR2DP1, OR7E4P, PDX1, RPL18AP17, RP11-104D21.1, XXBAC-BPG13B8.11, RP1-59B16.1, IGHVII-22-1, RP6-29D12.2, LL22NC03-23C6.12, OR8B6P, IGHV7-40, AC005255.5, FRG2C, OR52R1, RP11-362I1.2, AC063976.1, OR52A4P,
HMGB1P30, RP11-829H16.1, OR5BL1P, SERPINA7P1, KIR3DS1, TRGV3, IGHVII-65-1, MED6P1, OR9G4, RP11-510P12.1, CYCSP5, RP11-360K13.2, MRPS33P4, RP11-344L13.1, RP13-643D4.1, CDY15P, AHCYP3, DEFA7P, RP11-710N8.3, ACTR3BP5, RP11-313E19.1, RP11-463J7.3, OR2AM1P, OR7E86P, RP11-134C1.1,
TRBV5-1, OR52J2P, RP11-716D19.1, OR6K4P, RP11-812E19.12, CDY1B, OR8R1P, ELOCP11, ELOCP16, RP11-322A17.3, RP11-1060J15.5, TRAV11, UBQLN1P1, USP9YP9, RP11-157L3.3, RP11-113D19.9, OR5D16, AC016991.1, RP11-404F10.6, OR7G2, AC132479.4, RPL23P11, OR4A42P, MTCO1P47, P2RY10,
OR5T1, RP11-696F10.1, RPL7AP13, AC125634.1, MTCO3P28, RP11-111A24.1, OR2G3, CYP4F34P, RP11-424E7.5, SNX19P1, IGHV3OR16-7, CDY18P, BNIP3P6, OR4K14, RP11-618I10.4, AC017019.1, CST2P1, RP13-177J6.1, RP13-177J6.2, UGT2B27P, WBP1LP10, C1QBPP1, RPS29P24, XXYAC-YM21GA2.1, KIR2DS1,
RP11-25J3.2, RBMY2NP, OR6C71P, RAB9AP2, RP11-467N20.8, AC068042.1, CCER1, RP11-638L3.4, OR52E7P, OR4A8, OR4F7P, RP11-1058G23.1, OR4A4P, KLF18, RP11-986E7.2, HNRNPA1P17, AC104843.4, AC009313.2, MTND1P29, FAM170B, SLC25A15P1, RP11-810F22.1, AC006366.3, ELOCP17, OR1A2,
USP17L5, TUBB8P5, RP11-154D9.1, FRG2GP, RBMY2KP, RP11-993B23.1, RP11-597A11.3, CMA1, RP11-45D17.1, CTD-3051L14.13, RP11-282M16.1, RP11-15P13.1, OR52U1P, RP11-698E18.1, RP11-75N20.2, ATP5MGP7, RP11-134N8.2, TRIM48, LCE1C, CTD-3107M8.1, ARF1P1, RP11-498E11.2, OR3D1P, RP11-90K18.1, RP11-601H16.1
